renal hypomagnesemia 3
Xenopus tropicalis, Alliance of Genome Resources disease annotations

A hypomagnesemia characterized by autosomal recessive inheritance of excessive urinary Ca(2+) and Mg(2+) excretion that has material basis in homozygous or compound heterozygous mutation in the CLDN16 gene on chromosome 3q28.

Identifier: DOID:0060880
Synonyms: CLDN16-RELATED CONDITION; familial primary hypomagnesemia with hypercalciuria and nephrocalcinosis without severe ocular involvement; FHHNC without severe ocular involvement; HOMG3; primary hypomagnesemia due to defect in renal tubular transport of magnesium; renal hypomagnesemia type 3
Parent terms: is a primary hypomagnesemia
Evidence codes: IEA electronic annotation

Associated genes (1):
- cldn16 (claudin 16): implicated via orthology, IEA based on CLDN16 (Hsa), Cldn16 (Mmu)
